Organism: Homo sapiens
Source: Enrichr library Rummagene signatures
Set type: gene sets mined from supplementary tables of open-access papers
Resource: https://rummagene.com/

Labelled up (173):
PRX, LIMS2, BACE1, HSPA12A, SLIT3, HFM1, TBX4, ABCB5, KIF3C, COL25A1, ACACB, BEX1, FZD10, DYNC1I1, LGI4, SH3PXD2A, NOG, CSRP1, PGF, ARHGEF10, KLHL41, FLT4, OR52N4, PARD6G, NTF3,
BEX2, ARAP3, SAMD14, NOTCH4, LAMB2, PCDHB6, CFAP91, DES, PRSS35, ANKRD53, CSPG4, SCARA3, ACKR3, DNAJC27, CCM2L, NFATC4, ADARB1, PCDHB15, PPARGC1A, CRMP1, SLC8A3, SNED1, GPR20, PTCH2, EZH1,
KCNK3, WDR19, GPR142, TCF7L1, LY6G6C, WFDC1, ATOH8, SBSPON, PRR29, PKIG, TRAF5, ANKAR, ADCY2, NOL4L, PTH1R, CEP126, SH3RF3, SLCO1C1, CMTM5, CACNB2, CDON, RHBDL3, PCDHB3, JPH2, ZDHHC17,
ACR, MASP2, CEP112, COLGALT2, ITGA10, NES, GPR173, RYR3, PEAR1, SOX13, IFT172, KSR1, ARHGEF2, KLHL14, KCNT2, WNT9B, TNR, GNAZ, CCDC141, CRTAC1, ANGPT4, PZP, TMEM132E, ZNF483, RNF112,
MPRIP, PCSK1, HRC, RADIL, PCDHB4, PCSK2, KCNA5, TMEM132B, SORBS3, MYOZ1, TBX2, MAPK4, KCNC4, SNAP25, NKD1, ATP1B2, MPL, SYNGAP1, PTPRU, MAGI2, ZNF536, PRCD, PDE10A, SHC4, PMP2,
RGS6, CLEC4F, NAP1L3, PTPRM, COL4A3, NAALAD2, MYOZ3, INPP5B, F10, ANO4, FAIM2, PLEKHH2, ZNF454, NDN, IFT140, HIF3A, CYB5R3, SKIDA1, PPM1F, SMAD9, ADAM23, MAP3K12, SYN3, DOK6, WSCD1,
TNNT3, CERK, ARHGEF17, USHBP1, FAM228A, FGF18, ARHGEF25, HECTD2, PCYT1B, NRIP2, PRRT1, ITGA7, ULK2, BEND5, CACNA1H, AGPAT4, TNS2, CNTN6, GPRASP1, RNF182, ZFP2, VASH1, PHACTR1

Set: PMC8021191-pone.0249558.s006.xlsx-Gene sets-INHA UP TGFBR3 UP
Study: PMC8021191
